SPINK1 (Homo sapiens): relations recorded in curated interaction databases

SPINK1 interacts with ASPH (IntAct/BioGRID) [PMID 32296183]; CD59 (BioGRID) [PMID 33961781]; CTRB1 (BIND) [PMID 1870127]; CTRC (HPRD) [PMID 2093478]; DCAF4 (BioGRID) [PMID 30945288]; ELN (HPRD) [PMID 2093478]; NRSN1 (HPRD) [PMID 1870127]; ONECUT1 (BIND) [PMID 14988562]; PDIA5 (BioGRID) [PMID 33961781]; ST14 (BioGRID) [PMID 33961781]; TMPRSS15 (HPRD) [PMID 2093478]; UBE3A (BioGRID) [PMID 26506232].